GO term: motor learning
Species: Homo sapiens
Database: Gene Ontology annotations
Description: Any process in which an organism acquires a novel neuromuscular action or movement as the result of experience.
Identifier: GO:0061743
Parent terms: is a learning
Aspect: biological process
Evidence codes: IEA electronic annotation; ISS sequence or structural similarity

Genes annotated directly (3):
- DKK1 (dickkopf Wnt signaling pathway inhibitor 1): involved in, IEA
- GPR88 (G protein-coupled receptor 88): involved in, ISS; IEA
- EN1 (engrailed homeobox 1): involved in, IEA
